Phenotype: Factor X activation deficiency
Species: Homo sapiens
Database: Human Phenotype Ontology gene annotations
Description: Reduced ability to transform factor X into its activated form factor Xa.
Identifier: HP:0008354
Parent terms: is a Reduced factor X activity

Genes with this phenotype in their diseases (1):
- ANO6 (anoctamin 6): Scott syndrome (OMIM:262890)
